Organism: Caenorhabditis elegans
Source: WormEnrichr library Anatomic Associations WormBase 2018
Set type: genes associated with an anatomical structure

Genes (12):
- cam-1 (Tyrosine-protein kinase receptor cam-1)
- flp-12 (FMRF-Like Peptide)
- ida-1 (Receptor-type tyrosine-protein phosphatase-like ida-1)
- inx-12 (Innexin-12)
- lgc-57 (Glycine receptor subunit beta-type 4)
- lin-11 (Protein lin-11)
- magi-1 (Guanylate kinase;Membrane-associated guanylate kinase, WW and PDZ domain-containing protein 2;PDZ domain-containing protein)
- ser-2 (G-protein coupled receptors family 1 profile domain-containing protein;Tyramine receptor Ser-2)
- tmc-1 (Transmembrane channel-like protein 1)
- unc-103 (Cyclic nucleotide-binding domain-containing protein;Potassium voltage-gated channel unc-103)
- unc-42 (Homeobox protein unc-42)
- unc-9 (Innexin;Innexin unc-9)

Gene list: AVH(WBbt:0006821)
